miR-204-5p/211-5p
Homo sapiens, TargetScan Human 7.2

Method: predicted from conserved seed matches in 3' UTRs; 8mer sites are usually the strongest, then 7mer-m8 and 7mer-A1

Predicted targets whose best site is 7mer-a1 (90):
AGPAT4, AHSA2P, ALDH6A1, BARX2, BCL7A, BDNF, BICC1, BIRC6, CDH11, CDX2, CDYL2, COG8, CPOX, CSRNP3, CTB-186H2.3, DDI2, DLG1, DTX4, DYNC1LI2, DYNLL1, DYNLL2, EIF1, ELAVL2, ELAVL4, ENSG00000272617,
EPS8, EVX2, FGF18, GAN, GPBP1L1, GRAMD1B, HAUS5, IGF2BP3, IGFBP5, IRF2BP2, JPH3, KLF3, LCOR, LDB3, LIPH, LSAMP, MAP1B, MAPK1, MBD1, MEIS2, MOCS2, MYO1C, NABP1, NFAT5, NFIA,
NOS1AP, NRG3, NRP1, NXF1, PDF, PIGV, POFUT4, POLI, PTGFRN, PTGIS, RAB33B, RAP1GAP2, RBM24, RNF157, RNF24, ROBO1, RPRD2, SEC31B, SEPTIN11, SIM1, SLC43A2, SLC4A4, SMARCA5, SMIM14, SNX18,
SORT1, SPRY3, STRIP2, TCEANC2, TFAP2A, THBS2, TRIM44, TRIM71, TRPM3, TRPS1, TUT4, UNC5B, VAX2, YPEL2, ZNF146

Predicted targets whose best site is 7mer-m8 (248):
ABCG8, AC068987.1, ADAMTS9, AGAP2, AGO1, AKAP2, ANGPTL2, ANKFY1, ANKRD12, ANXA11, AP5M1, ARHGAP29, ARHGEF37, ARL5A, ARL5B, ARL8B, ASXL3, ATXN1, B4GAT1, BAZ2A, BCAP29, BCL11B, BCL2L2, BCL9, BLOC1S5,
BMAL2, BTAF1, CA11, CAMK1D, CAPRIN1, CASP9, CASTOR2, CBFA2T3, CBFB, CCDC6, CCNDBP1, CCNT2, CD180, CDC73, CDH2, CHST9, CIAO1, CIMAP1D, CORO1C, CPD, CPEB4, CPNE8, CRKL, CTNNBIP1, CUL4B,
DCC, DCP1A, DCX, DENR, DESI1, DLG5, DNAJB1, DNAJB4, DNAL1, DPYSL3, DTX1, DUSP6, DYRK1A, EDEM1, EEF2KMT, EFEMP2, EIF4EBP2, ELF2, ELMOD3, ELOVL6, ENSG00000249967, ENSG00000258465, EPC2, ERBIN, ERGIC1,
ESR1, FAM107B, FAM117B, FAM86B1, FAM86C1P, FANCB, FBXO41, FBXO45, FBXO9, FBXW7, FJX1, FLT3, FNIP1, FRMD5, FTO, FUBP3, FZD8, GABRB3, GAPVD1, GCC1, GDNF, GET4, GGA2, GMPS, GPM6A,
GPRC5B, GRAMD4, GUCD1, HDAC9, HMGA2-AS1, HMGB1, HMX1, HSPA13, INSM1, ITGA11, KCNC2, KCNK5, KCTD20, KHDRBS1, KLF12, KLHL11, KLHL13, KLLN, KMT2D, LEMD3, LGR4, LINC00239, LINC03042, LRRC58, LRRC8C,
MALL, MAP1LC3B, MAP3K3, MARCKS, MBD5, MBNL1, MCCD1, MCL1, MEIS1, METAP1, MEX3A, MGAT3, MIDEAS, MIER3, MPZ, MXI1, MYT1L, NBEA, NCEH1, NDRG3, NEK6, NFIC, NIPBL, NKRF, NMT1,
NPAS3, NR4A2, NRARP, NSG1, OPCML, P3H2, P4HB, PALM2AKAP2, PCYT1B, PEG10, PHF13, PHLPP2, PIK3C2B, PLAG1, PLEKHG3, PLXDC2, POLR2F, PPM1E, PPP1CC, PPTC7, PRDM6, PRKCI, PRMT6, PRPF38B, QTMAN,
RABGAP1L, RALGPS2, RANBP2, RAP2C, RBM28, RBM7, RERE, RICTOR, RORB, RPP25, RSPO3, RSRC2, RUNX2, SATB2, SCRT2, SGCZ, SGPL1, SH3BP5, SIN3A, SKI, SLC12A6, SLC35B3, SLC5A1, SLITRK4, SP6,
SPRED1, SRPK2, SSBP3, STOX2, SYNCRIP, TCF7L1, TFAM, TGOLN2, THSD4, TIAL1, TIGAR, TLK1, TLR6, TMBIM1, TMOD3, TMT1A, TOMM70, TP53INP1, TRAM2, TRIM13, TRIM24, TRIP12, TRPC5, TTC28, UBA6,
UBE2H, UBE2R2, UBN2, USP47, VAPB, WDFY3, WDR82, WEE1, XKR7, XPO4, XPO5, YIPF6, YWHAZ, ZBTB34, ZBTB8B, ZFHX4, ZFP62, ZFP91, ZNF335, ZNF48, ZNF660, ZNRF1, ZNRF3

Predicted targets whose best site is 8mer (454):
ZCCHC24 PCGF3 MTMR7 PTGR3 LIN28A DCUN1D3 LMOD3 BTBD7 PTPRG DEDD2 CAMK2D EZR TGFBRAP1 KHDRBS3 SCOC ARAP2 TTYH1 GTPBP2 AGO3 RIMS2 TRIM41 BMP2 PIP4K2B DVL3 ATF2
AL033381.1 HMGCR DNAJC13 TPM3 GPR50 SCO1 POU3F2 PPP6C TICAM2 SLC17A7 SMIM13 MLXIP ZBTB7C GMEB1 SLC44A5 PLAA DNM2 AP1S2 MAFG SFXN2 UTP4 RRAGC MYO18A HOOK3 NFATC3
AIP B3GNT5 TCF12 LRP8 CDK13 PDE3A CAPN14 SPOP ARCN1 LEPROT TMEM255A GDF7 GPT2 ARID3B GATD3 MBTPS2 ZBTB20 DMTF1 ABRAXAS2 DBH P2RX7 ATP8B1 KANSL2 LRRC40 HGF
ARRB1 SLC25A35 IL1RAPL1 SASS6 AK4 FAT3 TENT5A ACADL TANC2 ELAVL3 NBR1 MSL2 DHH MYO10 CCPG1 SOX4 SDHAF4 ADARB2 PDE4A MARCHF3 SLC39A14 FAM168B ZBTB7A RPS6KA3 ZNF148
DRAP1 KREMEN1 LRMDA RHOBTB3 SMOC1 FAM76A RIMKLA SLC39A11 ANKRD13A TGFBR2 SMC2 GLIS3 LOC389199 ELAPOR2 ARHGAP26 SZRD1 MON2 HELZ AP1S1 SF3B1 KCNA1 DNAAF9 LIPT2 FHIP1B CPE
TG NAV1 EFNB3 ZC3H8 TPT1 ZNF629 SSR3 RBBP5 TCF4 KMT5A SEC22A TPPP BRD4 JRKL PALM2 ARL4C SETBP1 PERP SLC25A21 TENM1 ARHGAP30 CLIP4 ZFHX3 ESYT2 UMAD1
LSM5 BZW1 EEF1E1 EAF1 NR3C1 MAN1A2 RUNX1T1 TAF5L FKBP15 C9orf72 G3BP1 SMAD6 SOX11 ANKRD13C NOTCH2 NCOA7 HAS2 UFD1 SEC22C IRF6 WWC3 ZNF521 KCNA3 ESR2 RHOBTB1
COX15 ITPR1 POLA1 MRPL17 UBA2 HAPLN1 PRRX1 KXD1 ZBTB21 ZNF699 PPM1K ZNF282 SACK1F PHOX2B PIK3CB CAMK1 ZDHHC14 HGSNAT SLC16A6 NCKAP1L ARX CTH GNAQ COL5A3 JARID2
PRR15L XKR9 MMGT1 SPRYD7 ARHGAP10 SEC61A2 HMGA2 PLXNA2 RCOR1 RAB14 AGBL4 AFAP1 VHL HSPH1 TPRG1L IGSF3 RTKN2 GRIN2B NOVA1 LRP2 AAK1 BRPF3 TFEC TNFRSF8 HCAR3
AP2A2 IGF2R CCSER1 WNK1 OSTF1 FARP1 TNIK VWA8 PPARGC1A BHLHE22 ADAMTS5 ANGPT1 ZNF423 CLCN5 DTD2 HASPIN CCND2 SYNJ2BP UBE2J1 PHF20 ACSL4 EPHA7 RPS6KC1 RAB10 NUAK1
XRN1 FGF20 PRR11 SIRT1 LNPEP BTBD1 SOCS7 ISM1 RSPO4 CREB5 DNMBP SEC24D DGKG RAB1A TMEM87B WNT4 NEXMIF SAMD5 FBN2 SLC4A8 DDX18 CHD5 CHN2 SOX14 ZEB1
CDH4 SMIM10 MMAA BNIP2 CCDC59 IPO5 RREB1 ARHGEF33 CCNY BIN1 TAOK1 CELSR3 MCC TUB NEUROG2 MRPL35 AC026310.1 SERINC3 HOXC8 SSRP1 CACNG2 CHP1 SDHAF1 JAK2 SPCS1
MAPRE2 GCNT2 RPS6KA5 ENSG00000249773 SLC25A24 TMEM181 ZNF462 CSRNP2 HELLS IPO8 DR1 DUSP19 SLC37A3 NSD3 DDX4 ZNF638 RASSF5 TSKU ETV3 BCL2 NEMP1 RRM2 HSD17B2 CACNA1C ZNF23
TGFBR1 PAK3 NAA40 SRP19 TBX20 HNRNPA2B1 AP3M1 CRTAP TMED7-TICAM2 SPARC LRRC55 ZDHHC17 ROR1 RHOT1 ADD3 DRG1 SAMD12 ATP2B1 SLF2 SDHD M6PR TMEM86A NYAP2 TMEM178B RNF170
ZCCHC14 DDRGK1 KCND3 BCL9L PRRG1 HSPA4L VWC2 HAPSTR1 MTMR6 ESRRG WDFY2 STX12 SLC30A10 PTPRJ ZNF654 SOWAHC SCML2 VEZT TET2 SFMBT2 TNRC6B GSPT1 PSME1 ELL2 MLLT3
ISL2 SHC1 TMEM218 GXYLT2 REEP1 FOXC1 SLC38A9 TIAF1 MANEAL NXPH4 LARP4B EBF2 GABBR2 ALPL FRAS1 NR3C2 CTDSPL2 RIN3 NGDN GSTM3 EFNA5 UBP1 PTPRD HHEX SCN4A
LRRC8D OGT EPHB6 HCAR2 SGIP1 FRS2 EXOC6B INO80D PHF19 RAB22A LAMP1 ATG7 CREB1 DPF1 IL6R ZC3H4 SLC43A1 NRBF2 BNC2 AKAP1 ST7 EPHA5 FOXK2 SH3PXD2A TOX3
COX5A SLA2 PDPR ANKH CCDC120 TMEM164 PPP3R1 CCDC40 SLC24A2 TMEM64 PPP1R9A EPHB2 DIS3 ADCY6 YARS1 RUBCN HYCC1 PRXL2C CNTNAP2 INPP4A ATXN7L1 RELT RNF217 VASH1 DCAF16
FHL5 BMPR1A ARHGAP5 TFAP2B
